Gene set: Hydrolysis of LPC
Species: Homo sapiens
Database: Harmonizome dataset Reactome Pathways 2024
Link: https://reactome.org/PathwayBrowser/#/R-HSA-1483115
Set type: pathway
Association: protein-pathway associations from curated pathways
Measurement: association by literature curation

Genes (9):
GPCPD1, PLA2G15, PLA2G4A, PLA2G4B, PLA2G4C, PLA2G4D, PLA2G4E, PLA2G4F, PLBD1
